Organism: Homo sapiens
Source: miEAA, miRTarBase mature

microRNAs (17):
hsa-miR-1260a, hsa-miR-1260b, hsa-miR-188-3p, hsa-miR-1976, hsa-miR-3156-3p, hsa-miR-370-3p, hsa-miR-4287, hsa-miR-4290, hsa-miR-4667-3p, hsa-miR-4685-3p, hsa-miR-4755-3p, hsa-miR-5088-3p, hsa-miR-660-3p, hsa-miR-6734-3p, hsa-miR-6810-3p, hsa-miR-6893-3p, hsa-miR-7106-3p

microRNA set: LRSAM1
